Na-K-Cl cotransporter (NKCC)
Therapeutic Target Database, clinical trial target

Gene: SLC12A1; SLC12A2
Synonyms: Solute carrier family 12; Na-K-Cl symporter; NKCC; Bumetanide-sensitive sodium-(potassium)-chloride cotransporter
Function: Electrically silent transporter system. Mediates sodium and chloride reabsorption. Plays a vital role in the regulation of ionic balance and cell volume.

Drugs by highest clinical status
Phase 2: CLP-1001 (modulator)
